Set: stx1b
Species: Homo sapiens
Database: Harmonizome dataset GeneRIF Biological Term Annotations
Description: syntaxin 1B. The protein encoded by this gene belongs to a family of proteins thought to play a role in the exocytosis of synaptic vesicles. Vesicle exocytosis releases vesicular contents and is important to various cellular functions. For instance, the secretion of transmitters from neurons plays an important role in synaptic transmission. After exocytosis, the membrane and proteins from the vesicle are retrieved from the plasma membrane through the process of endocytosis. Mutations in this gene have been identified as one cause of fever-associated epilepsy syndromes. A possible link between this gene and Parkinson's disease has also been suggested. [provided by RefSeq, Jan 2015] (NCBI Entrez Gene Database, 112755)
Set type: biological term
Association: gene-biological term associations from literature-supported statements describing functions of genes
Measurement: association by literature curation

Genes (3):
VWF, PLD1, STX1B
